Organism: Homo sapiens
Source: miEAA, GO Annotations indirect mature

microRNAs (94):
- hsa-let-7b-5p
- hsa-miR-1227-3p
- hsa-miR-1237-5p
- hsa-miR-1247-3p
- hsa-miR-1262
- hsa-miR-1275
- hsa-miR-1299
- hsa-miR-148b-3p
- hsa-miR-16-5p
- hsa-miR-1827
- hsa-miR-1910-3p
- hsa-miR-197-3p
- hsa-miR-19b-3p
- hsa-miR-204-5p
- hsa-miR-211-5p
- hsa-miR-24-3p
- hsa-miR-2681-5p
- hsa-miR-296-3p
- hsa-miR-3065-5p
- hsa-miR-3173-3p
- hsa-miR-3529-3p
- hsa-miR-3613-3p
- hsa-miR-3664-5p
- hsa-miR-3689d
- hsa-miR-3929
- hsa-miR-3938
- hsa-miR-3978
- hsa-miR-4252
- hsa-miR-4283
- hsa-miR-4327
- hsa-miR-4432
- hsa-miR-4437
- hsa-miR-4478
- hsa-miR-4488
- hsa-miR-451b
- hsa-miR-4522
- hsa-miR-4537
- hsa-miR-455-3p
- hsa-miR-4649-3p
- hsa-miR-4665-5p
- hsa-miR-4696
- hsa-miR-4697-5p
- hsa-miR-4701-3p
- hsa-miR-4722-5p
- hsa-miR-4755-5p
- hsa-miR-4793-3p
- hsa-miR-485-5p
- hsa-miR-5006-3p
- hsa-miR-508-5p
- hsa-miR-518c-5p
- hsa-miR-5197-5p
- hsa-miR-542-3p
- hsa-miR-548ac
- hsa-miR-548bb-3p
- hsa-miR-548d-3p
- hsa-miR-548h-3p
- hsa-miR-548z
- hsa-miR-6128
- hsa-miR-623
- hsa-miR-6499-3p
- hsa-miR-6501-3p
- hsa-miR-6511a-5p
- hsa-miR-6512-3p
- hsa-miR-661
- hsa-miR-665
- hsa-miR-6720-5p
- hsa-miR-6736-5p
- hsa-miR-6742-3p
- hsa-miR-6751-5p
- hsa-miR-6758-3p
- hsa-miR-6776-5p
- hsa-miR-6803-5p
- hsa-miR-6808-5p
- hsa-miR-6822-3p
- hsa-miR-6832-3p
- hsa-miR-6846-5p
- hsa-miR-6848-5p
- hsa-miR-6849-3p
- hsa-miR-6851-5p
- hsa-miR-6884-5p
- hsa-miR-6891-5p
- hsa-miR-6893-5p
- hsa-miR-7109-5p
- hsa-miR-760
- hsa-miR-766-3p
- hsa-miR-7703
- hsa-miR-7854-3p
- hsa-miR-8057
- hsa-miR-875-3p
- hsa-miR-92a-1-5p
- hsa-miR-92a-3p
- hsa-miR-940
- hsa-miR-98-5p
- hsa-miR-99a-5p

microRNA set: ferric-chelate reductase (NADPH) activity (GO:0052851)
